# immune system process

Organism: Canis lupus familiaris
Source: Gene Ontology annotations
Aspect: biological process
Further genes annotated only to more specific terms: 1171
Evidence codes: IBA biological aspect of ancestor; IEA electronic annotation

Any process involved in the development or functioning of the immune system, an organismal system for calibrated responses to potential internal or invasive threats.

Genes annotated directly: involved in, IEA (28):
CD160, A0A8I3S2G7, ZFPM1, CD28, EBI3, LCP2, A0A8I3PEN8, IL16, SH2D1A, IRF2, JAK2, IL18RAP, PTPRJ, IRF8, PTX3, CD3D, JAML, XRCC6, CTSF, TCF7, DNAJA3, CARD11, ZBP1, IRF5, IFNGR1,
IRF4, CD80, CD79B

Genes annotated directly: involved in, IBA; IEA (4):
LOC609817 IRF3 IRF1 IRF6

Identifier: GO:0002376
Parent terms: is a biological_process
Child terms with annotated genes: leukocyte homeostasis (21); somatic diversification of immune receptors (26); immune effector process (226); activation of immune response (216); myeloid cell homeostasis (50); B cell selection (1); antigen sampling in mucosal-associated lymphoid tissue (1); production of molecular mediator of immune response (24); tolerance induction (6); immune system development (51); immune response (828); antigen processing and presentation (54); lymphocyte costimulation (12); T cell selection (19); leukocyte activation (248); leukocyte migration (116); immunological memory process (3)
